Set: Adrenal Gland Neoplasms
Species: Homo sapiens
Database: Enrichr library DisGeNET
Set type: genes associated with a disease
Resource: https://www.disgenet.org

Genes (86):
- ADM2 (adrenomedullin 2)
- AGT (angiotensinogen)
- AGTR1 (angiotensin II receptor type 1)
- AGTR2 (angiotensin II receptor type 2)
- ATM (ATM serine/threonine kinase)
- AVPR2 (arginine vasopressin receptor 2)
- BAK1 (BCL2 antagonist/killer 1)
- BAX (BCL2 associated X, apoptosis regulator)
- BCL2 (BCL2 apoptosis regulator)
- BMS1 (BMS1 ribosome biogenesis factor)
- CD44 (CD44 molecule (IN blood group))
- CDC42 (cell division cycle 42)
- CDKN1A (cyclin dependent kinase inhibitor 1A)
- CDKN1C (cyclin dependent kinase inhibitor 1C)
- CDKN2A (cyclin dependent kinase inhibitor 2A)
- CDKN3 (cyclin dependent kinase inhibitor 3)
- CRH (corticotropin releasing hormone)
- CTNNB1 (catenin beta 1)
- CYP11A1 (cytochrome P450 family 11 subfamily A member 1)
- CYP11B1 (cytochrome P450 family 11 subfamily B member 1)
- CYP11B2 (cytochrome P450 family 11 subfamily B member 2)
- CYP17A1 (cytochrome P450 family 17 subfamily A member 1)
- CYP21A2 (cytochrome P450 family 21 subfamily A member 2)
- CYP2W1 (cytochrome P450 family 2 subfamily W member 1)
- DHCR24 (24-dehydrocholesterol reductase)
- FH (fumarate hydratase)
- FOLH1 (folate hydrolase 1)
- FSHR (follicle stimulating hormone receptor)
- GATA4 (GATA binding protein 4)
- GATA6 (GATA binding protein 6)
- GDE1 (glycerophosphodiester phosphodiesterase 1)
- GHRH (growth hormone releasing hormone)
- GIP (gastric inhibitory polypeptide)
- GIPR (gastric inhibitory polypeptide receptor)
- GNAS (GNAS complex locus)
- GNRH1 (gonadotropin releasing hormone 1)
- GNRHR (gonadotropin releasing hormone receptor)
- H19-ICR
- HCRT (hypocretin neuropeptide precursor)
- HSD11B1 (hydroxysteroid 11-beta dehydrogenase 1)
- IGF1R (insulin like growth factor 1 receptor)
- IGF2 (insulin like growth factor 2)
- IGF2-AS (IGF2 antisense RNA)
- INHA (inhibin subunit alpha)
- INHBE (inhibin subunit beta E)
- KCNJ5 (potassium inwardly rectifying channel subfamily J member 5)
- KRAS (KRas proto-oncogene, GTPase)
- LDLR (low density lipoprotein receptor)
- LEP (leptin)
- LHCGR (luteinizing hormone/choriogonadotropin receptor)
- MC2R (melanocortin 2 receptor)
- MEN1 (menin 1)
- MSH2 (mutS homolog 2)
- MTG1 (mitochondrial ribosome associated GTPase 1)
- MYC (MYC proto-oncogene, bHLH transcription factor)
- NF1 (neurofibromin 1)
- NR5A1 (nuclear receptor subfamily 5 group A member 1)
- PDE11A (phosphodiesterase 11A)
- PDE8B (phosphodiesterase 8B)
- PGR-AS1 (PGR antisense RNA 1)
- PMCH (pro-melanin concentrating hormone)
- POMC (proopiomelanocortin)
- PRKACA (protein kinase cAMP-activated catalytic subunit alpha)
- PRKACB (protein kinase cAMP-activated catalytic subunit beta)
- PRKAR1A (protein kinase cAMP-dependent type I regulatory subunit alpha)
- PTGS2 (prostaglandin-endoperoxide synthase 2)
- RAMP3 (receptor activity modifying protein 3)
- RB1 (RB transcriptional corepressor 1)
- REN (renin)
- SCARB1 (scavenger receptor class B member 1)
- SDHAF2 (succinate dehydrogenase complex assembly factor 2)
- SDHB (succinate dehydrogenase complex iron sulfur subunit B)
- SDHD (succinate dehydrogenase complex subunit D)
- SLC12A9 (solute carrier family 12 member 9)
- SLC33A1 (solute carrier family 33 member 1)
- SMAD2 (SMAD family member 2)
- SST (somatostatin)
- STAR (steroidogenic acute regulatory protein)
- SYP (synaptophysin)
- TERF1 (telomeric repeat binding factor 1)
- TERT (telomerase reverse transcriptase)
- TMEM127 (transmembrane protein 127)
- TP53 (tumor protein p53)
- TSHR (thyroid stimulating hormone receptor)
- UCN3 (urocortin 3)
- UTS2 (urotensin 2)
